Gene list: Mouse Motor Cortex-cross-species cluster-Sncg+ GABAergic Neuron 1
Species: Mus musculus
Database: Enrichr library Azimuth 2023
Set type: marker genes of a cell type
Resource: https://azimuth.hubmapconsortium.org/

Genes (9):
- Cntn4 (contactin 4)
- Dpp10 (dipeptidylpeptidase 10)
- Frem1 (Fras1 related extracellular matrix protein 1)
- Pnoc (prepronociceptin)
- Ptprd (protein tyrosine phosphatase receptor type D)
- Sncg (synuclein, gamma)
- Sorcs1 (sortilin-related VPS10 domain containing receptor 1)
- Sp8 (trans-acting transcription factor 8)
- Tnfaip8l3 (tumor necrosis factor, alpha-induced protein 8-like 3)
